Organism: Homo sapiens
Source: DisGeNET, all sources
Class: Anatomical Abnormality

Score 0.1 to 0.3 (9):
ERCC3, FOXG1, GAA, IDUA, SHPK, ACTL6B, KIDINS220, GPT2, UNC80

Disease: Abnormal CNS myelination
UMLS: C4021152
